# EP300 (EP300 lysine acetyltransferase)

Organism: Homo sapiens
Source: RegNetwork

Targets (2806):
A1CF A2M A2ML1 AADACP1 AAGAB AAMP ABCA6 ABCB1 ABCB4 ABCC2 ABCC3 ABCC5 ABCD2 ABCG1 ABHD11 ABHD15 ABL1 ABT1 ACADSB ACAN ACAP1 ACAP2 ACE ACLY ACP1
ACSF3 ACSL5 ACSM3 ACSS2 ACTA1 ACTA2 ACTB ACTC1 ACTN1 ACTN2 ACTRT3 ACVR1 ACVRL1 ADAM19 ADAMTS12 ADAMTS18 ADAMTS3 ADAMTS6 ADAMTSL1 ADAT2 ADCY1 ADCY2 ADCY4 ADCY6 ADD1
ADD2 ADGRD1 ADGRE1 ADGRF4 ADGRG5 ADGRL1 ADGRV1 ADH6 ADIPOR1 ADORA1 ADRA1D ADRB2 ADTRP AFAP1L2 AFF1 AFF4 AFMID AFP AFTPH AGBL5 AGFG1 AGFG2 AGT AHCY AHNAK
AHR AHRR AHSG AICDA AIF1L AIFM3 AIG1 AJUBA AKAP14 AKIRIN1 AKR1C1 AKR1C3 AKT1 AKT1S1 ALB ALDH1A2 ALDH1A3 ALDH4A1 ALDOA ALDOC ALG2 ALOX15 ALOX5AP ALOXE3 ALPL
ALS2CL ALX1 AMBP AMER2 AMIGO2 AMIGO3 AMOTL2 AMZ1 ANG ANGPT2 ANGPTL4 ANK1 ANKMY2 ANKRD13A ANKRD30BL ANKRD39 ANKRD63 ANKS1B ANO3 ANTXR1 ANXA1 ANXA2 ANXA3 ANXA8 AOC3
AOPEP AP1G2 AP2A2 AP4S1 APC2 APEX1 APLN APOA1 APOA2 APOA4 APOB APOBR APOC1 APOC1P1 APOC2 APOC3 APOE APOH APOL4 APOM APP APPBP2 AQP3 AR AREG
ARFGEF3 ARHGAP1 ARHGAP15 ARHGAP23 ARHGAP24 ARHGAP27 ARHGAP30 ARHGAP32 ARHGAP45 ARHGAP9 ARHGEF10L ARHGEF17 ARHGEF7 ARID5B ARL15 ARL4A ARMC6 ARMC9 ARNT ARPC1A ARPC4 ARPC4-TTLL3 ARRDC1 ARRDC2 ARRDC3-AS1
ARSB ARSI ARSL ASAH2 ASB2 ASCL1 ASGR1 ASGR2 ASH2L ASPDH ASPH ASPHD1 ASPSCR1 ASS1 ATAD2 ATCAY ATF4 ATG101 ATG9B ATP10A ATP13A4 ATP1B1 ATP2B1 ATP6V0A2 ATP6V0D1
ATP8B1 ATXN1 AURKA AUTS2 AXIN2 B3GALT1 B3GALT2 B3GNT2 B3GNT7 B4GALT1 B4GAT1 BABAM2-AS1 BAG6 BAHD1 BAIAP2 BASP1-AS1 BATF BAX BBC3 BCAS1 BCAS3 BCCIP BCHE BCL2 BCL2A1
BCL2L1 BCL2L2 BCL6 BCL6B BCR BDKRB1 BHLHE40 BICDL3P BIN1 BIN2 BIRC5 BIRC6 BLCAP BLNK BLTP2 BMP5 BMP6 BMP7 BOK BORCS6 BPIFB2 BRCA1 BRINP3 BRIP1 BSCL2
BST2 BTBD19 BTNL9 BTRC BUB1 BZW2 C11orf86 C12orf57 C14orf119 C16orf54 C16orf86 C19orf33 C1orf116 C1orf198 C1orf74 C1QTNF5 C1R C1S C2CD4B C2CD4C C2orf42 C2orf72 C3 C4BPA C4BPB
C6orf136 C6orf47 C8orf58 CA12 CA2 CA5A CA9 CAB39L CACNA1E CACNA1S CACNB2 CACNG1 CACNG7 CALCOCO1 CALCR CALM3 CALML3 CALML5 CALN1 CAMK2D CAMK4 CAMLG CAMTA1 CAND1 CAP1
CAP2 CAPG CAPN13 CAPS CARD16 CARD17P CARD18 CARD6 CARD8 CARHSP1 CARINH CARM1 CARS1 CASKIN2 CASP1 CASP14 CAV1 CAV3 CAVIN4 CBFA2T2 CBLN3 CBX5 CBX6 CBY1 CCDC107
CCDC116 CCDC13 CCDC183 CCDC6 CCDC85C CCER1 CCL14 CCL16 CCL2 CCL20 CCL22 CCL27 CCL3 CCL4 CCL7 CCN2 CCNB1IP1 CCNB2 CCND1 CCNE1 CCR10 CCR7 CD164 CD19 CD22
CD226 CD244 CD247 CD300A CD34 CD37 CD4 CD44 CD48 CD53 CD55 CD59 CD7 CD70 CD79A CD79B CD80 CD82 CD86 CD93 CDC42 CDC42BPA CDC45 CDC73 CDCA7L
CDH1 CDH11 CDH15 CDH2 CDH24 CDIPT CDIPTOSP CDK15 CDK2 CDK6 CDKL1 CDKN1A CDKN2B CDKN2C CDRT15P3 CDS2 CDX2 CEACAM1 CEACAM21 CEACAM5 CEBPA CEBPA-DT CEBPB CEBPD CELF2
CELSR3 CEMIP CENPBD1P CENPE CEP15 CERS4 CES1 CFAP161 CFAP418 CFAP74 CFAP77 CHD1L CHD4 CHD6 CHERP CHFR CHGA CHI3L1 CHI3L2 CHKB CHKB-CPT1B CHL1 CHMP1B CHMP7 CHPF
CHRNA1 CHRNB1 CHRNB4 CHRNG CHST10 CHST6 CHST8 CHSY1 CIITA CIMAP1C CISH CITED1 CITED2 CITED4 CKM CKMT1B CLASP1 CLASP2 CLCA2 CLDN1 CLDN11 CLDN16 CLDN5 CLDN6 CLDN9
CLEC11A CLEC17A CLIC1 CLIC4 CLIP4 CLK1 CLK3 CLLU1 CLMB CLNK CLSTN2 CLSTN3 CLTC CLU CMBL CMC2 CMKLR1 CNN1 CNN2 CNOT6 CNOT6L CNRIP1 CNST CNTNAP3 COCH
COL17A1 COL1A1 COL1A2 COL3A1 COL4A1 COL4A2 COL4A5 COL5A3 COL6A3 COL8A2 COL9A2 COL9A3 COLEC12 COMMD9 COMP COPG1 COPS6 COQ8B CORO1A CORO1C CORO2B COX5A COX6C COXFA4L2 CP
CPA4 CPB2 CPED1 CPN2 CPNE5 CPS1 CPT1B CPVL CPZ CR1L CRABP1 CRABP2 CRCT1 CREB1 CREB3 CREB3L1 CREB3L2 CREB3L3 CREB3L4 CREB5 CREBBP CREM CRIM1-DT CRIP1 CRKL
CRLF1 CRTAM CRTC2 CRX CRYAB CRYBG1 CSAG1 CSF1 CSF2 CSF3R CSGALNACT1 CSPG4 CSTA CSTPP1 CTAG2 CTBP1 CTBP2 CTCFL CTDSP1 CTHRC1 CTNNA1 CTNNB1 CTPS1 CTSH CTTN
CTU2 CTXN1 CUEDC1 CUL9 CWH43 CX3CL1 CXADR CXCL16 CXCL2 CXCL5 CXCL8 CXCR3 CXCR4 CXXC4 CYB561 CYB561A3 CYBB CYBC1 CYP1B1 CYP21A1P CYP21A2 CYP27B1 CYP4B1 CYP7B1 CYSLTR1
CYTH2 DAAM2 DAB1 DAB2 DAG1 DAPK1 DARS1 DAZL DBI DBN1 DBP DCAF11 DCAF13 DCHS1 DCLK1 DCN DCTD DDAH1 DDIAS DDIT4 DDR2 DDX24 DEGS1 DENND11 DENND1A
DENND1C DENND2D DEPP1 DES DGKI DHRS1 DHRS2 DIO2 DIPK2A DLG2 DLG4 DLGAP1-AS1 DLK1 DLK2 DLL4 DLST DMBT1 DMD DMKN DMPK DMRT2 DNAAF3 DNAH14 DNAJB4 DNAJC30
DNAJC5B DNAJC6 DNAL4 DNASE1L3 DNMT1 DOCK10 DOHH DOK3 DOK7 DOLPP1 DPEP1 DPF3 DPP9 DPYSL2 DRAM2 DSC1 DSC2 DSC3 DSCR4 DSCR8 DSG1 DSG3 DSP DTL DTX1
DTX3L DUOX1 DUOXA1 DUSP10 DUSP6 DVL2 DYNC1H1 DYRK1A E2F3 E2F5 EAF2 EBF1 EBF3 EBI3 ECE1 ECT2 EDN1 EED EEF1A1 EEIG2 EFEMP1 EFHD2 EFNA1 EFNA3 EFNA5
EFNB3 EGLN3 EGR1 EGR2 EHBP1 EHD2 EHF EID1 EID2 EIF1B-AS1 EIF2AK1 EIF2B5 EIF3B EIF3F EIF3J-DT EIF4A2 EIF5 ELF2 ELF3 ELK1 ELMO1 ELMO2 ELN ELOVL2 ELP2
EMB EMC9 EMCN EMILIN1 EMILIN3 EML4 EMP3 EMSY ENO3 ENOX1 ENPP2 ENTPD1 ENTPD2 EOMES EP300 EPAS1 EPB41 EPB41L2 EPB41L4A-AS1 EPGN EPHA3 EPHX3 EPN3 EPO EPS15L1
EPS8 EPS8L2 EPS8L3 ERBB2 ERBB3 ERBB4 EREG ERF ESM1 ESPN ESR1 ESRP1 ESYT1 ESYT3 ETFB ETS1 ETS2 ETV1 ETV4 EVA1B EVI2B EVL EWSR1 EYA2 EZH2
F2 F2RL1 F5 FABP1 FABP3 FADS3 FAF2 FAHD2B FAM110D FAM117A FAM124B FAM162A FAM168B FAM169A FAM171A2 FAM178B FAM193B FAM227A FAM25C FAM25G FAM3B FAM43A FAM53C FAM76B FAM99B
FANCA FANK1 FAT3 FAT4 FAXDC2 FBRS FBXL15 FBXL22 FBXO17 FBXO31 FBXO33 FBXW4P1 FBXW7 FBXW9 FCER2 FDFT1 FDPS FEN1 FERMT1 FERMT2 FES FEZF1-AS1 FGA FGB FGD2
FGD3 FGD5 FGF21 FGFBP1 FGFR1 FGFR2 FGFR3 FGG FGL1 FHL2 FIBCD1 FIBIN FIG4 FJX1 FKBP10 FKBP5 FKBP9 FLCN FLG FLI1 FLJ37201 FLNC FLOT1 FLRT3 FLT4
FMC1 FMN1 FMNL1 FMO5 FMOD FN1 FNBP1 FNDC5 FOLR3 FOS FOXA2 FOXF1 FOXH1 FOXL1 FOXO3 FOXO4 FOXP1 FRAT1 FREM1 FRMD6 FSD1L FSHB FST FTCD FTH1
FTL FTO FUNDC2P2 FUS FUT2BP FUT3 FUT5 FUT6 FUT8 FXYD1 FXYD3 FXYD5 FXYD7 FYB1 FYN FZD2 G0S2 G3BP2 G6PC1 GABPA GABRB3 GABRE GAGE1 GAGE12F GAGE2B
GAGE2C GAGE2D GAGE4 GALNT1 GAPDH GAS2 GAS5 GAS6 GAS7 GATA1 GATA3 GATA4 GATA5 GATA6 GATM GBA1LP GBP3 GBP4 GCLC GDF15 GET3 GFAP GFI1 GFM2 GFOD1
GFRA1 GGT1 GGT5 GGTLC2 GIPC1 GJA3 GJA4 GJB3 GJB4 GJB5 GJD3 GLIPR2 GLT1D1 GLTP GLTPD2 GMPPB GMPS GNA15 GNAS GNAZ GNB1 GNB2 GNG11 GNG3 GNG4
GNGT2 GNL3 GNPDA2 GOLGA7B GOLPH3L GPBP1 GPC3 GPC5 GPC6 GPCPD1 GPD1L GPLD1 GPN1 GPR108 GPR132 GPR141 GPR153 GPR155 GPR15LG GPR162 GPR18 GPR183 GPR27 GPR35 GPR37
GPR55 GPR65 GPRC5A GPRC5C GPRIN1 GPS2 GPT2 GPX2 GRAMD1A GRAMD2B GRB14 GREM1 GRHL2 GRHL3 GSC GSDMA GSDMB GSDMC GSDME GSE1 GSG1 GSN GSTA4 GTF2A1 GTF2B
GTF2H2 GTF2I GTF2IRD1 GTPBP2 GTSF1 GUCY1B1 GUK1 GYPC H1-1 H1-3 H1-4 H1-6 H2AC1 H2AC11 H2AC12 H2AC13 H2AC14 H2AC15 H2AC17 H2AC20 H2AC21 H2AC25 H2AC4 H2AC6 H2AC7
H2AC8 H2AZ2 H2BC10 H2BC11 H2BC12 H2BC13 H2BC14 H2BC15 H2BC17 H2BC18 H2BC21 H2BC26 H2BC4 H2BC5 H2BC6 H2BC7 H2BC8 H2BC9 H3C1 H3C10 H3C12 H3C2 H3C4 H3C6 H3C7
H4C12 H4C14 H4C2 H4C3 H4C4 H4C5 H4C8 H4C9 HAMP HAND2 HAPLN1 HAS1 HAS2-AS1 HAS3 HAUS8 HAVCR2 HCAR2 HCFC1 HCG11 HCG17 HCG18 HCLS1 HCN2 HDAC1 HDAC2
HDAC6 HDAC7 HDAC9 HDLBP HECTD2 HECTD2-AS1 HECW2 HEMGN HEPACAM HEPH HEPHL1 HERC1 HES1 HES6 HES7 HEXB HEY1 HEYL HGD HIF1A HIF3A HINFP HIPK4 HIRA HK1
HLA-DMA HLA-DMB HLA-DPA1 HLA-DPB1 HLA-DQA1 HLA-DQA2 HLA-DQB1 HLA-DRA HLA-DRB1 HLF HMGCS1 HMGN1 HMGN2 HMGN4 HMOX2 HMSD HNF1A HNF4A HNMT HNRNPA0 HNRNPA1 HNRNPA1P10 HNRNPA3 HNRNPF HNRNPKP3
HNRNPLL HNRNPR HNRNPU HOXA10 HOXB-AS3 HOXB1 HOXB2 HOXB3 HOXB4 HOXB6 HOXB7 HOXB9 HOXC10 HOXC11 HOXC4 HOXC5 HOXC6 HOXC8 HOXD13 HOXD3 HOXD4 HP HP1BP3 HPD HPN
HPR HRC HS3ST4 HSD17B14 HSD17B2 HSH2D HSP90AB1 HSPA1A HSPA1B HSPA5 HSPA6 HSPA7 HSPB1 HSPB2 HSPB3 HSPD1 HSPE1 HTR2B HTRA1 HVCN1 HYAL1 HYCC1 HYI HYOU1 IARS1
ICAM2 ICAM3 ICAM4 ICAM5 ICOS ID1 ID2 IER5L IFI27 IFI44L IFIT1 IFNG IGF1 IGF2 IGFBP1 IGFBP3 IGFBP6 IGFBP7 IGFBPL1 IGFL1 IGFL3 IGFLR1 IGLL5 IGSF1 IKZF1
IKZF2 IKZF3 IL12B IL12RB1 IL13RA2 IL16 IL1A IL1B IL1RN IL20RB IL21R IL24 IL2RG IL33 IL36G IL40 IL4I1 IL5 IL6 IL7 ILF2 ILRUN INF2 ING1 ING2
ING3 ING4 ING5 INKA2 INPP4B INSIG2 IP6K2 IP6K3 IPCEF1 IPO4 IPO5 IQCE IQCH IRAG2 IRF1 IRF2 IRF2BP2 IRF3 IRF4 IRF6 IRF7 IRF8 IRF9 IRS1 ISG20L2
ISLR ISM2 ISYNA1 ITGA11 ITGA4 ITGA5 ITGA7 ITGAL ITGAX ITGB1 ITGB1BP1 ITGB1BP2 ITGB4 ITGB7 ITIH2 ITPKA ITPKC ITPR1 ITPRID2 IVL JAM3 JARID2 JDP2 JMY JOSD2
JPH2 JPH3 JPT2 JSRP1 JUN JUP KANK3 KAT2A KAT2B KAT5 KAT6A KCNB1 KCND3 KCNE4 KCNH2 KCNJ15 KCNMA1 KCNQ5 KCTD1 KCTD2 KCTD20 KDM2A KDM2B KDM5B KDM7A
KEAP1 KHDC4 KHNYN KHSRP KIAA0319L KIAA0930 KIF2C KISS1 KLC3 KLF1 KLF2 KLF5 KLF7 KLK10 KLK11 KLK3 KLK5 KLK6 KLK7 KLK8 KLK9 KLRK1 KNL1 KPNA2 KPNB1
KREMEN2 KRT1 KRT13 KRT14 KRT15 KRT16 KRT17 KRT18 KRT19 KRT23 KRT31 KRT37 KRT4 KRT5 KRT6A KRT6B KRT6C KRT7 KRT75 KRTAP3-1 KRTAP5-6 KRTDAP KYNU LAD1 LAMA2
LAMA3 LAMA4 LAMB3 LAMC2 LAMC3 LAMP1 LAPTM5 LASP1 LAT LAT2 LATS1 LATS2 LCE1C LCE3D LCN15 LCN2 LCORL LCP1 LEF1 LEPR LGALS14 LGALS2 LGALS7 LGALS7B LGR4
LGR5 LGSN LHX6 LIMA1 LIME1 LIMK1 LINC00324 LINC00620 LINC00693 LINC00910 LINC01101 LINC01124 LINC01554 LINC01588 LINC01623 LINC01734 LINC02909 LINGO2 LIPC LITAF LIX1L LLGL2 LMCD1 LMO2 LMO7
LNPK LOC100131496 LOC100270746 LOC100505658 LOC143666 LOC284395 LOXL3 LPIN1 LPP LRFN2 LRG1 LRMDA LRPPRC LRRC32 LRRC41 LRRC4B LRRC57 LRRC61 LRRK2 LSP1 LSR LTA4H LTB4R2 LUZP4 LUZP6
LY6K LY86 LY9 LYL1 LYPD1 LYPD6 LYPD6B LYZ LZTFL1 LZTS1 MAB21L1 MACF1 MACROD1 MAD1L1 MAD2L2 MAF MAGEA12 MAGEA2 MAGEA2B MAGEA3 MAGEA6 MAGEA9 MAGEB1 MAGEB2 MAGEC1
MAGEC2 MAGI3 MAL2 MALAT1 MAML1 MAML3 MAN1A1 MAN2B2 MANEAL MAOA MAP1LC3B MAP2K1 MAP4K1 MAP4K2 MAP7D1 MAPK1 MAPK15 MAPK6 MAPK9 MAPRE2 MAPT MAST3 MAT1A MAT2A MATN3
MAZ MBL2 MBLAC1 MBNL1 MBNL3 MBP MBTD1 MBTPS1 MCAM MCFD2 MCHR1 MCIDAS MCM4 MCM5 MCOLN2 MDC1 MDFI MDH1 MDM2 MDM4 ME3 MED15 MED16 MEF2A MEF2C
MEF2D MEIOB MFAP3L MFGE8 MGAT1 MGLL MGMT MGST2 MIA2 MICALL2 MID1IP1 MIDEAS MIDN MIF MIR124-1 MIR124-1HG MIR1287 MIR17 MIR17HG MIR18A MIR1909 MIR19A MIR19B1 MIR20A MIR219B
MIR2277 MIR29B2CHG MIR3186 MIR3187 MIR3188 MIR3917 MIR423 MIR4254 MIR4435-1 MIR4435-2 MIR4479 MIR4489 MIR4664 MIR4685 MIR4690 MIR4724 MIR4728 MIR488 MIR5187 MIR5581 MIR5691 MIR9-2HG MIR9-3 MIR92A1 MITF
MKX MLLT6 MLPH MMD MME MMP10 MMP16 MMP23B MMP9 MMRN1 MMRN2 MN1 MNDA MOAP1 MOB4 MOGAT2 MOGAT3 MOK MORN2 MOSMO MPG MPHOSPH6 MPP1 MPZL1 MR1
MRAS MRE11 MRPL24 MRPL40 MRPL46 MRPS11 MRPS18B MRPS22 MS4A1 MSC MSH2 MSH5 MSH6 MSRB3 MST1 MST1L MST1P2 MSTN MSX2 MT1G MTERF3 MTF2 MTFR1L MTHFR MTMR14
MTPN MTRNR2L1 MTRNR2L2 MTRNR2L4 MTRNR2L8 MTTP MUC19 MUCL1 MYADM MYB MYBL2 MYBPH MYC MYEOV MYF5 MYF6 MYH14 MYH3 MYH7 MYH8 MYL1 MYL11 MYL12A MYL2 MYL4
MYL6 MYMK MYNN MYO16 MYO1B MYO1G MYO3B MYO5C MYO7A MYO9B MYOCD MYOD1 MYOG MZF1 MZT1 MZT2B N4BP2 NACC1 NADSYN1 NALF1 NAP1L1 NAP1L4 NAPSA NARF NAV2
NBAS NBEA NBN NBPF1 NCAM1 NCAPD2 NCCRP1 NCF2 NCKAP1 NCKIPSD NCOA1 NCOA2 NCOA3 NCOA6 NCR1 NDC1 NDEL1 NDFIP1 NDRG2 NDST2 NDUFAF3 NDUFS7 NDUFV2 NEAT1 NEB
NECTIN1 NECTIN3 NECTIN4 NEDD1 NEDD4L NEIL2 NEK10 NEK3 NEK6 NEUROD1 NEXN NFAT5 NFATC1 NFATC2 NFE2 NFE2L2 NFIL3 NFIX NFKB1 NFKBIA NFYB NGFR NGRN NHSL3 NIBAN2
NIBAN3 NIPAL4 NKAIN3 NKD1 NKG7 NLE1 NLGN2 NLRP2 NME1 NMRK2 NMU NNAT NNMT NOCT NOD2 NOG NOL3 NOP53 NOP56 NOP9 NOSTRIN NOTCH1 NOTCH3 NOTUM NPAS2
NPAS4 NPIPA1 NPR1 NPTX2 NQO2 NR0B2 NR1D1 NR1H4 NR2F1 NR2F2 NR4A1 NR5A1 NR6A1 NRG1 NSD2 NSFL1C NSMAF NSRP1 NTF3 NTM NTRK2 NUCB2 NUCLEOLIN NUDT3 NUP153
NUP160 NUP214 NUP58 NUP98 NUPR1 NUSAP1 NXF3 NXPH3 NXPH4 OAS1 OAS2 OCIAD2 ODAM OFD1 OGA OLA1 OLFM1 OLFM2 OLFM4 OLIG2 OLR1 OPA1 OPCML OPTN OR2B2
ORAI3 ORC3 ORC6 ORMDL3 OSBPL10 OSGIN1 OTUD3 OXTR P2RX4 P2RX5 P2RY10 P2RY11 P2RY2 P2RY8 P3H2 P4HA3 PA2G4P4 PACSIN1 PADI2 PAFAH1B3 PAGE1 PAH PALS2 PARK7 PARP1
PARP14 PARP15 PARP16 PARP2 PARVG PASD1 PATZ1 PAX6 PAX8 PCDHAC2 PCDHB5 PCDHGA11 PCDHGA12 PCGF5 PCK1 PCK2 PCMT1 PCNA PCNAP1 PCOLCE PDE1A PDE4D PDE4DIP PDE5A PDGFA-DT
PDGFRA PDHB PDHX PDIK1L PDK2 PDLIM3 PDLIM7 PDPN PDRG1 PDXDC1 PEA15 PECR PELP1 PERP PEX39 PEX5L PFDN4 PFN2 PGBD1 PGC PGCKA1 PGK1 PGM2 PHACTR1 PHF1
PHF21A PHF23 PHGDH PHLDB2 PHRF1 PI3 PI4K2A PI4KA PIAS3 PICALM PIK3AP1 PIK3CG PIK3IP1 PIK3R3 PIK3R5 PIM1 PIP4K2B PIP5K1C PJA2 PKD2 PKLR PKNOX1 PKP1 PKP3 PKP4
PLA1A PLA2G10 PLAAT5 PLCB4 PLCG2 PLD1 PLEK PLEKHA6 PLEKHG3 PLEKHS1 PLIN2 PLOD2 PLPP3 PLPPR4 PLVAP PLXDC1 PLXNB2 PLXND1 PMAIP1 PMEPA1 PMF1 PML PMVK PNN POC1B
POFUT2 POGZ POLD4 POLDIP3 POLG POLR1G POLR2B POLR2J3 POLR2L POLR3E POR PORCN POSTN POU2AF1 POU2F1 POU2F2 POU3F2 PPARA PPARD PPARG PPBPP2 PPDPF PPDPFL PPFIA4 PPFIBP2
PPIL2 PPIP5K2 PPM1B PPM1D PPP1CB PPP1R10 PPP1R13B PPP1R13L PPP1R15B PPP1R3E PPP1R8 PPP2CA PPP2R1A PPP2R5C PPP3CB PPP4C PPP5C PRAME PRAME-AS PRCD PRDM10-DT PRDM2 PRDX2 PRG4 PRKACA
PRKACB PRKACG PRKAG2-AS1 PRKAR2B PRKCB PRKCD PRKCI PRKX PRM1 PRM2 PRM3 PRMT1 PRMT5 PRNP PRODH PRODH2 PROKR1 PROM2 PROX1 PRPSAP1 PRR15L PRR16 PRR19 PRR5L PRRC1
PRRC2A PRRG1 PRRT2 PRRX1 PRSS21 PRSS23 PRUNE2 PSD2 PSG1 PSG5 PSG6 PSIP1 PSMB9 PSMD1 PSMD13 PSME1 PSME2 PSME4 PSMG2 PSTPIP1 PTDSS1 PTGDS PTGES PTGIR PTGR1
PTGS1 PTGS2 PTHLH PTK2 PTMA PTMS PTOV1 PTP4A1 PTP4A2 PTP4A3 PTPN22 PTPN4 PTPN6 PTPN7 PTPRB PTPRC PTPRE PTPRQ PTPRS PUS10 PVR PYDC1 PYGL PYM1 QKI
QPRT QRFP QSOX1 RAB11A RAB11FIP4 RAB17 RAB34 RAB36 RAB37 RAB38 RAB3GAP2 RAB3IL1 RAB42P1 RAB8B RAD23A RAD50 RAD51 RAD51B RAD54L2 RAET1E RAET1G RAET1L RAI14 RALY RAMP2
RAN RANBP1 RAPGEF1 RAPGEF2 RAPH1 RARA RARB RARG RASAL3 RASGRP1 RASSF2 RASSF4 RB1 RBCK1 RBKS RBM14 RBM39 RBMS1 RBMS3 RBPJ RBPJL RBPMS RCC1 RCL1 RCN3
RDH5 RDUR RDX RECQL5 REDIC1 RELA RERE REST REXO2 RFPL4B RFX4 RFXANK RGS1 RGS13 RGS3 RHAG RHBDD3 RHBDF1 RHBG RHCG RHD RHOBTB2 RHOH RHOT2 RHOXF2
RHOXF2B RIF1 RIMS1 RIOK2 RIPOR2 RIPOR3 RMI2 RMRP RNASE1 RNASE4 RNASEH2A RNASEK RNASET2 RND1 RND2 RND3 RNF150 RNF182 RNF187 RNF217 RNF34 RNF8 RNU11 RNU12 RNU4ATAC
RNU6ATAC RO60 ROCK1P1 ROCK2 RORA RORB RPL12 RPL13A RPL13AP20 RPL15 RPL18A RPL19 RPL22 RPL23A RPL32 RPL35 RPPH1 RPS29 RPS4X RPS6KA5 RPS6KB1 RRAGA RRAGD RRBP1 RS1
RSBN1 RSPH14 RTBDN RTL10 RTL3 RTN2 RTN3 RUBCNL RUMY1 RUMY2 RUMY4 RUNX1 RUNX2 RUNX3 RYR1 S100A10 S100A11 S100A4 SACK1H SACM1L SAGE1 SALL4 SAMD9L SAMSN1 SASH1
SASH3 SAT1 SATB1 SAXO6 SBK1 SBSN SCAF4 SCAND3 SCAP SCARF1 SCEL SCG3 SCIMP SCLY SCN5A SCN8A SCO2 SDC2 SDE2 SDF2 SDF2L1 SDR42E1 SEC16A SEC22B SEC22C
SEC31A SEC61A1 SELENOP SELENOW SELL SELPLG SEMA3C SEMA4G SEMA6C SEMA7A SENP3 SEPHS2 SEPTIN9 SERHL2 SERINC2 SERPINA1 SERPINA10 SERPINA11 SERPINA3 SERPINA4 SERPINA5 SERPINA6 SERPINB10 SERPINB12 SERPINB13
SERPINB2 SERPINB3 SERPINB5 SERPINB7 SERPINC1 SERPIND1 SERPINE1 SERPINE2 SERPINH1 SET SETBP1 SEZ6L2 SFRP1 SFRP4 SFT2D1 SGCA SGK1 SGSH SH2D1A SH3BP1 SH3BP2 SH3RF2 SH3YL1 SHANK1 SHC1
SHC2 SHD SHF SHH SHISA2 SHISA9 SHOX SIM1 SIPA1 SIRAL2 SIRPA SIRPB1 SIRT1 SIX1 SIX2 SIX4 SKAP1 SKP1 SLAMF1 SLAMF6 SLC13A2 SLC13A3 SLC13A5 SLC16A13 SLC16A14
SLC16A3 SLC16A4 SLC17A9 SLC18A2 SLC25A11 SLC25A28 SLC25A29 SLC25A37 SLC25A39 SLC27A2 SLC29A1 SLC2A4RG SLC2A5 SLC30A5 SLC35D4 SLC35E2A SLC38A10 SLC38A11 SLC38A5 SLC39A4 SLC39A5 SLC39A6 SLC3A2 SLC40A1 SLC43A3
SLC45A1 SLC45A4 SLC4A1 SLC4A8 SLC50A1 SLC67A1 SLC6A14 SLC6A9 SLC75A1 SLC7A11 SLC7A5P2 SLC7A7 SLC7A8 SLC8A2 SLC9A1 SLC9A2 SLC9A5 SLC9A7 SLITRK1 SLITRK3 SLPI SMAD1 SMAD2 SMAD3 SMAD4
SMAD7 SMAGP SMAP2 SMARCC1 SMC3 SMDT1 SMIM14 SMIM45 SMPD3 SMYD3 SNAI3 SNAP25 SNAP29 SNHG1 SNHG29 SNHG3 SNHG32 SNIP1 SNORA13 SNORA38 SNORA48 SNORA67 SNORA80A SNORD10 SNORD12C
SNORD19 SNORD25 SNORD26 SNORD48 SNORD74 SNRNP200 SNTB1 SNW1 SNX10 SNX16 SNX20 SNX6 SOAT2 SOCS1 SOCS2 SOD3 SOHLH2 SORBS2 SORT1 SOX15 SOX17 SOX2 SOX8 SOX9 SP1
SP140 SP3 SP5 SPAG6 SPAG9 SPATA13 SPDL1 SPEF1 SPHK1 SPI1 SPIB SPINK5 SPINK6 SPN SPNS2 SPRR1B SPRY2 SPSB3 SPTSSB SRC SRCAP SREBF2 SRGAP2B SRL SRPX
SRRM1 SS18 SS18L1 SSBP2 SSBP3 SSUH2 ST13 ST3GAL1 ST6GAL1 ST6GALNAC1 ST6GALNAC2 ST8SIA2 STAC3 STAG2 STAMBP STAP1 STAR STARD13 STAT1 STAT2 STAT3 STAT4 STAT5A STAT5B STAT6
STC2 STIM1 STK11IP STK39 STMN1 STRIP2 STRN3 STX4 STX5 STYXL2 SUB1 SULF1 SULF2 SULT1A1 SULT1A2 SULT1A3 SULT1A4 SULT1B1 SULT1E1 SULT2A1 SULT2B1 SUN5 SUPT20H SUSD3 SUV39H1
SYCE2 SYCP2 SYN1 SYNJ2 SYP SYT1 SYT8 SYVN1 TAB3 TACC1 TACC2 TACSTD2 TADA3 TAF12 TAF15 TAF1C TAGLN TAL1 TAMALIN TAOK3 TAPT1-AS1 TARDBP TBC1D17 TBC1D2 TBC1D2B
TBC1D8 TBCA TBCC TBCK TBL1XR1 TBX15 TBX2 TBX20 TBX21 TBX4 TBX5 TBXAS1 TCEA2 TCF12 TCF3 TCF4 TCF7 TCF7L1 TCF7L2 TCIM TCP11L2 TCTA TDG TDRD1 TDRP
TEAD1 TECPR1 TEK TENT4A TEPSIN TERC TERF2 TES TESC TESPA1 TEX15 TF TFAP2A TFAP2C TFEB TFF1 TFF3 TFPI TFPI2 TGFB1I1 TGFBI TGFBR2 TGM1 TGM5 TGS1
THBD THBS1 THBS2 THOC6 THSD4 THY1 TIA1 TINAGL1 TINF2 TIPE1 TKFC TKTL1 TLCD3B TLE4 TLK1 TLK2 TLR1 TLR10 TLR4 TLR6 TLR7 TM4SF1 TM4SF18 TM4SF5 TMC8
TMED6 TMEFF1 TMEFF2 TMEM119 TMEM121B TMEM126B TMEM147-AS1 TMEM150C TMEM154 TMEM156 TMEM164 TMEM201 TMEM212 TMEM214 TMEM216 TMEM233 TMEM25 TMEM258 TMEM259 TMEM37 TMEM40 TMEM44 TMEM45B TMEM52B TMEM59
TMEM74B TMEM82 TMEM91 TMT1B TNFAIP6 TNFRSF12A TNFRSF13B TNFRSF13C TNFRSF17 TNFRSF19 TNFRSF1A TNFRSF9 TNFSF11 TNFSF13B TNFSF18 TNFSF4 TNIP1 TNNC1 TNNC2 TNNI1 TNNI3 TNNT2 TNNT3 TNPO1 TNRC18
TNS4 TOMM40 TOMM40L TOMM7 TOP3B TP53 TP53AIP1 TP53BP1 TP53BP2 TP63 TP73 TPD52L1 TPM1 TPST1 TPT1 TRA2A TRAF2 TRAF3 TRAF3IP2 TRAF3IP3 TRAF4 TRAK1 TRAPPC6B TRERF1 TRIB3
TRIM22 TRIM25 TRIM29 TRIM37 TRIM41 TRIM50 TRIM55 TRIM63 TRIM66 TRIM69 TRIM7 TRIM72 TRIM73 TRIP4 TRMT1L TSC2 TSG101 TSHZ3 TSLIG3A TSNAX TSPAN1 TSPAN4 TSPAN8 TSPO TSPOAP1
TSSK6 TTC17 TTC28 TTC39B TTC8 TTI2 TTR TUBA1A TUBB1 TUBB4A TUBGCP2 TUBGCP6 TUFT1 TWIST1 TXNIP TXNRD1 TXNRD2 UACA UBAC1 UBALD2 UBAP2 UBAP2L UBASH3A UBB UBC
UBE2B UBE2C UBE2E3 UBE2I UBE2Z UBQLN4 UBR4 UCHL1 UFD1 UFSP2 UGT1A6 UGT2B10 UGT2B7 ULK4 UNC13A UNC45B UNG UNK UPF2 UPK1B UPK3BL1 UQCRC2 UQCRH UROS USF2
USP15 USP19 USP20 USP44 USP53 USP9X UTP18 UTS2R VAMP5 VANGL2 VARS1 VASP VAT1L VAV1 VCAM1 VCX VCX3B VEGFA VGLL1 VIM VIT VMO1 VN1R10P VNN2 VRTN
VTN VTRNA1-1 VTRNA1-2 VTRNA1-3 VWDE WASL WDR11 WDR26 WDR54 WDR74 WDR90 WDTC1 WFDC1 WIPF1 WNT7A WRAP53 WSB2 WT1 WWC2 WWC2-AS2 XCL1 XCL2 XDH XG XIRP1
XPO4 YARS1 YDJC YES1 YIPF3 YJEFN3 YPEL1 YPEL2 YWHAE YY1 ZBED2 ZBP1 ZBTB14 ZBTB16 ZBTB17 ZBTB18 ZBTB20 ZBTB24 ZBTB32 ZBTB35 ZBTB37 ZBTB38 ZBTB4 ZBTB8A ZC2HC1C
ZC3H12D ZC3H7A ZC3HAV1L ZCCHC7 ZCWPW1 ZDHHC13 ZDHHC19 ZDHHC22 ZDHHC9 ZEB1 ZFAND1 ZFAND3 ZFAS1 ZFC3H1 ZFP36L2 ZFPM2 ZFR ZHX2 ZIC3 ZIM2 ZKSCAN2 ZMYM2 ZMYND8 ZNF142 ZNF148
ZNF175 ZNF184 ZNF217 ZNF225 ZNF257 ZNF280A ZNF280B ZNF280D ZNF300 ZNF341 ZNF365 ZNF460 ZNF483 ZNF516 ZNF521 ZNF587 ZNF595 ZNF608 ZNF710 ZNF718 ZNF74 ZNF750 ZNF76 ZNF793 ZNF805
ZNF816-ZNF321P ZNF827 ZPR1 ZRANB2 ZSCAN10 ZSWIM3
